Organism: Homo sapiens
Source: miEAA, NPInter precursor

microRNAs (2):
hsa-mir-196a-2, hsa-mir-98

microRNA set: FAM57A
